# amine transmembrane transporter activity (GO:0005275)

Organism: Homo sapiens
Source: miEAA, GO Annotations indirect mature

microRNAs (1):
hsa-miR-335-5p
